Organism: Mus musculus
Source: Enrichr library MGI Mammalian Phenotype Level 4 2024
Set type: genes associated with a phenotype
Resource: http://www.informatics.jax.org/

Genes (26):
- Adamts3 (ADAM metallopeptidase with thrombospondin type 1 motif 3)
- Adgra2 (adhesion G protein-coupled receptor A2)
- Apaf1 (apoptotic peptidase activating factor 1)
- Casp9 (caspase 9)
- Csf1r (colony stimulating factor 1 receptor)
- Dscam (DS cell adhesion molecule)
- Emx2 (empty spiracles homeobox 2)
- Foxc1 (forkhead box C1)
- Gli3 (GLI-Kruppel family member GLI3)
- Htt (huntingtin)
- Id4 (inhibitor of DNA binding 4)
- Igf2bp1 (insulin-like growth factor 2 mRNA binding protein 1)
- Lrp2 (low density lipoprotein receptor-related protein 2)
- Lrp8 (low density lipoprotein receptor-related protein 8, apolipoprotein e receptor)
- Opa1 (OPA1, mitochondrial dynamin like GTPase)
- Pax3 (paired box 3)
- Pcp4 (Purkinje cell protein 4)
- Scrib (scribbled planar cell polarity)
- Smarcc1 (SWI/SNF related BAF chromatin remodeling complex subunit C1)
- Sptan1 (spectrin alpha, non-erythrocytic 1)
- Tet1 (tet methylcytosine dioxygenase 1)
- TP53BP2
- Trappc9 (trafficking protein particle complex 9)
- Uchl5 (ubiquitin carboxyl-terminal esterase L5)
- Vangl2 (VANGL planar cell polarity 2)
- Vax1 (ventral anterior homeobox 1)

Gene set: Abnormal Lateral Ventricle Morphology MP:0000823
